Phenotype: abnormal follicle stimulating hormone level
Species: Mus musculus
Database: Mouse Genome Informatics, Mammalian Phenotype annotations of single-gene genotypes
Description: anomalous concentration of the hormone that, in females, stimulates the graafian follicles of the ovary and assists in follicular maturation and the secretion of estradiol; in the male it stimulates the epithelium of the seminiferous tubules and is partly responsible for spermatogenesis
Identifier: MP:0003967
Synonyms: abnormal follitropin level; abnormal FSH level
Parent terms: is a abnormal pituitary hormone level
Child terms with annotated genes: decreased follicle stimulating hormone level (40); increased follicle stimulating hormone level (46)

Genes whose perturbation gives this phenotype (2):
- Kiss1r (KISS1 receptor): Kiss1r<tm1.1Lex>/Kiss1r<tm1.1Lex> PMID:22067321
- Pgr (progesterone receptor): Pgr<tm1Bwo>/Pgr<tm1Bwo> PMID:10433223

Further genes annotated to more specific terms (82):
- Acvr2a (activin receptor IIA)
- Adrm1 (adhesion regulating molecule 1 26S proteasome ubiquitin receptor)
- Afp (alpha fetoprotein)
- Agpat1 (1-acylglycerol-3-phosphate O-acyltransferase 1)
- Amh (anti-Mullerian hormone)
- Ar (androgen receptor)
- Bcl2l2 (BCL2-like 2)
- Cdk4 (cyclin dependent kinase 4)
- Cdkn2d (cyclin dependent kinase inhibitor 2D)
- Cga (glycoprotein hormones, alpha subunit)
- Chd7 (chromodomain helicase DNA binding protein 7)
- Chst8 (carbohydrate sulfotransferase 8)
- Cnr1 (cannabinoid receptor 1)
- Cpeb3 (cytoplasmic polyadenylation element binding protein 3)
- Csnk1g2 (casein kinase 1, gamma 2)
- Cyp19a1 (cytochrome P450, family 19, subfamily a, polypeptide 1)
- Esr1 (estrogen receptor 1 (alpha))
- Faap100 (Fanconi anemia core complex associated protein 100)
- Fancf (Fanconi anemia, complementation group F)
- Fancl (Fanconi anemia, complementation group L)
- Foxn1 (forkhead box N1)
- Foxo3 (forkhead box O3)
- Fshb (follicle stimulating hormone beta)
- Fshr (follicle stimulating hormone receptor)
- Gabrb1 (gamma-aminobutyric acid type A receptor subunit beta 1)
- Gdf9 (growth differentiation factor 9)
- Ggt1 (gamma-glutamyltransferase 1)
- Gnrh1 (gonadotropin releasing hormone 1)
- Gnrhr (gonadotropin releasing hormone receptor)
- Gpr3 (G-protein coupled receptor 3)
- Guf1 (GUF1 homolog, GTPase)
- Inha (inhibin alpha)
- Inhba (inhibin beta-A)
- Inhbb (inhibin beta-B)
- Insm1 (insulinoma-associated 1)
- Jund (jun D proto-oncogene, AP-1 transcription factor subunit)
- Kiss1 (KiSS-1 metastasis-suppressor)
- Lep (leptin)
- Lepr (leptin receptor)
- Lhcgr (luteinizing hormone/choriogonadotropin receptor)
- Lhx3 (LIM homeobox protein 3)
- Lhx9 (LIM homeobox protein 9)
- Lin28a (lin-28 homolog A)
- Mir505 (microRNA 505)
- Mkrn3 (makorin, ring finger protein, 3)
- Nhlh2 (nescient helix loop helix 2)
- Nos1 (nitric oxide synthase 1, neuronal)
- Npc1 (NPC intracellular cholesterol transporter 1)
- Npepps (aminopeptidase puromycin sensitive)
- Npffr1 (neuropeptide FF receptor 1)
- Ntrk2 (neurotrophic tyrosine kinase, receptor, type 2)
- Nupr1 (nuclear protein transcription regulator 1)
- Olfm1 (olfactomedin 1)
- Pcyt1b (phosphate cytidylyltransferase 1, choline, beta isoform)
- Pik3cb (phosphatidylinositol-4,5-bisphosphate 3-kinase catalytic subunit beta)
- Pitx2 (paired-like homeodomain transcription factor 2)
- Plk4 (polo like kinase 4)
- Prl (prolactin)
- Prokr2 (prokineticin receptor 2)
- Prop1 (paired like homeodomain factor 1)
- Psen1 (presenilin 1)
- Ptdss2 (phosphatidylserine synthase 2)
- Ptgs2 (prostaglandin-endoperoxide synthase 2)
- Sirt1 (sirtuin 1)
- Six5 (sine oculis-related homeobox 5)
- Six6 (sine oculis-related homeobox 6)
- Sod1 (superoxide dismutase 1, soluble)
- Sox3 (SRY (sex determining region Y)-box 3)
- Stub1 (STIP1 homology and U-Box containing protein 1)
- Tac2 (tachykinin 2)
- Tacr3 (tachykinin receptor 3)
- Taf4b (TATA-box binding protein associated factor 4b)
- Tgfbr3l (transforming growth factor, beta receptor III-like)
- Tmco1 (transmembrane and coiled-coil domains 1)
- Trim37 (tripartite motif-containing 37)
- Tsc22d3 (TSC22 domain family, member 3)
- Usp26 (ubiquitin specific peptidase 26)
- Utp14b (UTP14B small subunit processome component)
- Vdr (vitamin D (1,25-dihydroxyvitamin D3) receptor)
- Vip (vasoactive intestinal polypeptide)
- Xpa (xeroderma pigmentosum, complementation group A)
- Zglp1 (zinc finger, GATA-like protein 1)
